positive regulation of cyclin-dependent protein serine/threonine kinase activity (GO:0045737)
Danio rerio, FishEnrichr library GO Biological Process 2018

Set type: genes annotated to a Gene Ontology biological process

Genes (15):
- ccnc (cyclin C)
- ccnh (cyclin H)
- ccnk (cyclin K)
- ccnl1a (cyclin L1a)
- ccnl1b (cyclin L1b)
- ccnt1 (cyclin T1)
- ccnt2a (cyclin T2a)
- ccnt2b (cyclin T2b)
- ccny (cyclin Y)
- ccnyl1 (cyclin Y like 1)
- cdkn1ba (cyclin dependent kinase inhibitor 1Ba)
- cdkn1bb (cyclin dependent kinase inhibitor 1Bb)
- cks1b (CDC28 protein kinase regulatory subunit 1B)
- cks2 (CDC28 protein kinase regulatory subunit 2)
- her5 (hairy-related 5)
